Organism: Homo sapiens
Source: ChEA3 tissue library, urinary
Content: genes co-expressed with the factor in samples of this tissue

Co-expressed genes (300):
VNN2, ADGRG3, ADGRE1, TMEM71, IDS, PPP3CC, STAM, GPR65, SIGLEC14, IL2RA, RP11-572F4.1, OR5BB1P, WIPF1, FAM220A, SIGLEC9, RPL23AP1, JAZF1, ZNF174, ZNF831, AP000925.2, LRRC37A15P, ZNF267, ITGAL, CD177, AKR1C7P,
GBGT1, RPL23AP64, CCRL2, FILIP1, HDX, BBOF1, CSNK1G1, TRGV5P, RP11-885B4.2, ELMO2, TRAJ49, SNAP23, KLRC4-KLRK1, CTD-2370N5.3, AC108938.5, ZSCAN32, SMAD1, CCL27, TRAJ54, RP11-295P9.13, TRDC, P2RY8, RP11-100G15.10, GOLM2, RP11-3K24.3,
BLID, CDC42SE2, RP11-62J1.3, RP11-274B21.13, MPEG1, IGKJ4, CDR1, TRAJ20, UBE2Q2P16, AP000445.2, FAM86C1P, CCPG1, RP11-322E11.6, H1-12P, RPS21P1, TSTD3P, TRAJ50, NFATC3, RP11-113D6.10, PMP22, SLC16A6, SPTLC1P1, TRAJ36, TRGV3, PIK3R6,
SUGT1P3, H3-7, SPAAR, ACTN4P2, CD96, TRGV7, RPL7P52, MMP8, RP11-477J21.2, UBE2L2, ZCCHC18, IFNWP19, FAM91A1, RP11-419C5.2, ST7, WASHC2A, MISFA, REP15, RP11-34E5.4, FGF14, SP140, OR52P1, PTCHD3P1, AL078584.1, KCNJ8,
YTHDF3, AC018804.6, TRPV2, TMED7-TICAM2, TRGV1, SUGT1P1, RP11-96L14.7, AP003419.11, CXorf65, RNASE4, IGKJ2, SRP54-AS1, RP11-834C11.7, FLVCR2, AC027682.1, AC023908.1, IGHV6-1, KIAA0040, ADGRE3, AC007283.4, XXBAC-BPG181B23.6, AC079199.2, GJA9, CH17-13I23.3, TRGV10,
IRAK3, RP4-777O23.3, CD38, ZFP90, RP11-157L3.6, HMGN2P28, IGKJ1, RP11-50E11.2, TIRAP, ANTXRLP1, ZNRF2P2, CTD-2666L21.1, FSIP1, RP11-1223D19.2, RPL13P6, WASHC2FP, TEX12, RP11-353N4.5, AP002884.2, CTD-2017C7.3, TRAV22, RP11-343C2.9, GOLGA8O, AC090958.5, BET1L,
RP11-903H12.5, RP11-113C12.4, FAM86FP, RPS16P5, RPL23AP53, TRAJ16, RP4-614O4.11, RP3-425C14.6, OR2A1, MIPEPP3, CCDC150P1, TNF, CHSY3, RP11-727F15.14, FBXL13, GAPT, VXN, RP11-73B2.6, AC213203.1, LA16C-306E5.2, FAM91A3P, RP11-266K4.1, INCA1, CTD-2313N18.7, PGBD4P3,
RP11-407P15.1, RP11-301M17.1, C1QTNF9B, KCNIP2, ZFP92, ATF7, CTD-2104P17.1, DEFB109D, RP11-58C22.1, EIF2B2, CTD-2285G11.1, RP11-55J15.2, VPS11, GLUD1P2, PGBD4P1, OR52V1P, HNRNPA1P29, RP11-453E17.3, RPL23AP34, RP11-119D9.4, RP11-236F9.2, CYP2G1P, L3HYPDH, RRN3P2, RP11-23J9.6,
RP11-605P22.1, CCDC192, TRBV6-3, RP4-742C19.12, RP11-193F5.4, RP5-937E21.8, PKD1L3, TRBVB, TRAJ11, OR51B5, ADAM20P1, OR5A1, SEC22B, RIOX1, RP11-155N3.4, RP11-792A8.3, LL22NC03-48A11.14, SASH3, RP11-558F24.2, LMO7DN, LCP2, OR6E1P, RP11-403I13.9, HCG27, UTS2,
GPR55, PTPRC, TRBV7-9, OR10Y1P, LILRB2, RP3-511B24.5, GS1-69O6.1, SIGLEC22P, IGHV3-29, PFN1P6, RP11-104G3.2, NINJ2, PFN1P3, RP11-505K9.4, FAM187B2P, FDPSP4, OR5B12, RP13-33H18.1, PPP1R2, GRM5, RP11-700E23.3, RP11-697N18.3, PGAM4P1, CNTNAP3P1, RP11-603B13.1,
PRSS3P5, RP11-369J21.13, RP11-214K3.5, GLUD1P4, CR848007.2, RPS4XP16, TRIM26BP, TRIM39, LGALS9DP, HEATR4, RP3-522P13.2, RP11-382B18.5, RP11-262H14.11, IDSP1, CTD-2010I16.1, XX-FW81066F1.2, ZNF705A, CYP4F25P, PRSS51, OR5AR1, AC016582.2, RPS3AP34, OR52P2P, RP11-84A14.6, C14orf180,
RP11-508N22.9, OR5AH1P, PPP1R2P1, RP11-44K6.5, BTG1P1, PDSS1P1, FTH1P8, WASHC2EP, RFX8, TRGV2, RP13-210D15.4, OR7E47P, RP11-106J23.1, FAM238A, ZBTB45P1, BMS1P21, HMGN2P27, OR3A3, RP11-27I1.4, CCDC196, NUDT7, H3P4, ALG3P1, RNASE3, RP11-111F5.5

Transcription factor: ZNF438 (zinc finger protein 438)
